Organism: Drosophila melanogaster
Source: FlyBase phenotype annotations (phenotypic class, or the anatomical structure affected)

Genes whose perturbation gives this phenotype (51):
- Adar (Adenosine deaminase acting on RNA): Adar<7> (increased number) PMID:38891830
- ALiX (ALG-2 interacting protein X): ALiX<3> PMID:25635693; ALiX<f03094> PMID:25635693
- alphaTub67C (alpha-Tubulin at 67C): αTub67C<RX2.1> (decreased number, somatic clone) PMID:34017013; αTub67C<3> (decreased number) PMID:34017013; αTub67C<RX2.1> (decreased number) PMID:34017013; 2 more
- Apc (APC-like): Apc<unspecified> (increased number) PMID:12970569
- Apc2 (Adenomatous polyposis coli 2): Apc2<unspecified> (increased number) PMID:12970569
- asl (asterless): asl<mecD> (progressive) PMID:27185836
- ball (ballchen): ball<2> (germline clone) PMID:24876388; ball<2> (larval stage) PMID:24876388
- bam (bag of marbles): bam<hs.PO> (heat sensitive) PMID:19664993; bam<hs.PO> (heat sensitive) PMID:14973292; bam<hs.PO> (adult stage, heat sensitive) PMID:26440886
- bgcn (benign gonial cell neoplasm): bgcn<QS2> PMID:7835150
- CadN (Cadherin-N): CadN<M12> (adult stage) PMID:26440886
- Cep97 (Centrosomal protein 97kDa): Cep97<LL01167> (adult stage) PMID:27185836
- cnn (centrosomin): cnn<HK21> PMID:12970569; cnn<HK21> (increased number) PMID:12970569
- Cp110 (Centriolar coiled coil protein 110kDa): Cp110<Δ> (adult stage) PMID:27185836; Cp110<Δ> (larval stage) PMID:27185836
- dom (domino): dom<k08108> (somatic clone) PMID:24244183
- gish (gilgamesh): gish<04895> (adult stage, progressive) PMID:28720768; gish<04895> (adult stage, germline clone, progressive) PMID:28720768
- hid (head involution defective): hid<hs.PG> PMID:25959206
- His2Av (Histone H2A variant): His2Av<810> (somatic clone) PMID:24244183
- hop (hopscotch): hop<2> PMID:11752575; hop<25> PMID:11752575; hop<25> PMID:11752574
- jus (julius seizure): jus<iso7.8> (adult stage) PMID:26440886
- Kdm5 (Lysine demethylase 5): Kdm5<k06801> (adult stage, somatic clone) PMID:26490676
- Klp10A (Kinesin-like protein at 10A): Klp10A<ThbA> PMID:27764551
- Mad (Mothers against dpp): Mad<12> (germline clone) PMID:14973292
- magu (magu): magu<del1> (third instar larval stage) PMID:21723859; magu<KG76> (third instar larval stage) PMID:21723859
- Med (Medea): Med<26> (germline clone) PMID:14973292
- Mgtor (Megator): Mgtor<k03905> (adult stage, germline clone) PMID:26714316
- mth (methuselah): mth<1> PMID:16800845
- Nop60B (Nucleolar protein at 60B): Nop60B<DL4> PMID:12645924
- OdsH (Ods-site homeobox): OdsH<0> PMID:23229314
- p115 (p115): p115<KO> (decreased number, germline clone) PMID:37683644
- Pc (Polycomb): Pc<15> (somatic clone, spermatogenesis) PMID:28698559
- pelo (pelota): pelo<PA13> (progressive) PMID:30824860; pelo<PB60> (progressive) PMID:30824860
- Phf7 (PHD finger protein 7): Phf7<ΔN2> (germline clone) PMID:22595675; Phf7<ΔN2> PMID:22595675
- pie (pineapple eye): pie<E1-16> (germline clone) PMID:25959206; pie<f05500> (germline clone) PMID:25959206
- piwi (P-element induced wimpy testis): piwi<1> PMID:9199372
- put (punt): put<135> (germline clone) PMID:14973292; put<10460> (germline clone) PMID:14973292
- Rexo5 (RNA exonuclease 5): Rexo5<c04255> (second instar larval stage) PMID:29045842
- Rtel1 (Regulator of telomere elongation helicase 1): Rtel1<xp157> (decreased number, larval stage) PMID:34644293; Rtel1<xp409> (decreased number, larval stage) PMID:34644293; Rtel1<xp171> (decreased number, larval stage) PMID:34644293
- Sas-4 (Spindle assembly abnormal 4): Sas-4<unspecified> PMID:22024320
- sax (saxophone): sax<4> (germline clone) PMID:14973292; sax<unspecified> (germline clone) PMID:15238523
- scny (scrawny): scny<d06513> PMID:19039105; scny<d06513>
- shg (shotgun): shg<R69> (germline clone) PMID:16399083; shg<1> PMID:18641633
- shv (shriveled): shv<1> PMID:27191715; shv<c00496> PMID:27191715
- SMC2 (Structural maintenance of chromosomes 2): SMC2<f06842> (adult stage) PMID:27484291
- Socs36E (Suppressor of cytokine signaling at 36E): Socs36E<EY06665> PMID:20143337; Socs36E<PZ1647> PMID:19797664
- Stat92E (Signal-transducer and activator of transcription protein at 92E): Stat92E<j6C8> (germline clone) PMID:11752575; Stat92E<06346> (germline clone) PMID:11752575; Stat92E<06346> (cell autonomous, germline clone) PMID:11752574; 2 more
- stet: stet<unspecified> (germline clone) PMID:12223409
- Strip (Striatin interacting protein): Strip<jam> (third instar larval stage) PMID:31164352
- Tctp (Translationally controlled tumor protein): Tctp<h59> (adult stage) PMID:27484291
- tkv (thickveins): tkv<8> (germline clone) PMID:14973292
- vas (vasa): vas<EP812> (decreased number) PMID:39184915
- zpg (zero population growth): zpg<z-5352> (germline clone) PMID:26116660

Phenotype: male germline stem cell
Male germline cell and stem cell from which all other male germline cells develop. Male germline stem cells are part of the germinal proliferation center of the testis. They are arranged around a central hub made up of densely packed hub cells (apical cells), to which they are attached via adherens junctions.
Identifier: FBbt:00004929
Synonyms: male GSC
Parent terms: is a germline stem cell; is a male germline cell; part of germinal proliferation center
